GO term: adult walking behavior
Species: Sus scrofa
Database: Gene Ontology annotations
Description: The behavior of an adult relating to the progression of that organism along the ground by the process of lifting and setting down each leg.
Identifier: GO:0007628
Synonyms: adult walking behaviour
Parent terms: is a adult locomotory behavior; is a walking behavior
Aspect: biological process
Evidence codes: IEA electronic annotation

Genes annotated directly (1):
- ARRB2 (arrestin beta 2): involved in, IEA
